Set: Glutamatergic Neuron Brain Mouse
Species: Mus musculus
Database: Enrichr library CellMarker 2024
Set type: marker genes of a cell type
Resource: http://bio-bigdata.hrbmu.edu.cn/CellMarker/

Genes (11):
Gad1 Gad2 Gja1 Myl9 Olig1 Slc17a6 Slc17a7 Slc17a8 Slc32a1 Sord Tbr1
